Organism: Homo sapiens
Source: DisGeNET, all sources
Class: Neoplastic Process

Score 0.3 or more (8):
- GNA11 (G protein subunit alpha 11)
- GNAQ (G protein subunit alpha q)
- BAP1 (BRCA1 associated deubiquitinase 1)
- SF3B1 (splicing factor 3b subunit 1)
- CYSLTR2 (cysteinyl leukotriene receptor 2)
- PLCB4 (phospholipase C beta 4)
- EIF1AX (eukaryotic translation initiation factor 1A X-linked)
- JMJD6 (jumonji domain containing 6, arginine demethylase and lysine hydroxylase)

Score 0.1 to 0.3 (11):
- GRM1 (glutamate metabotropic receptor 1)
- TDP1 (tyrosyl-DNA phosphodiesterase 1)
- CLPTM1L (CLPTM1 like)
- BRAF (B-Raf proto-oncogene, serine/threonine kinase)
- CACNA2D1 (calcium voltage-gated channel auxiliary subunit alpha2delta 1)
- CDKN2A (cyclin dependent kinase inhibitor 2A)
- OCA2 (OCA2 melanosomal transmembrane protein)
- MAP2K7 (mitogen-activated protein kinase kinase 7)
- TP53 (tumor protein p53)
- STAP1 (signal transducing adaptor family member 1)
- LRP1B (LDL receptor related protein 1B)

Score below 0.1, mostly text-mined (356):
VEGFA, OCM, AKT1, HIF1A, YAP1, RASSF1, CTLA4, PIK3CA, PIK3CB, PIK3CD, PIK3CG, TYR, CXCR4, PRAME, CD274, ACKR3, H3P10, ADRA1A, ADRA2B, BCL2, BRS3, ATN1, EDNRA, GPR42, IGF1,
KIT, MET, MAPK3, SSTR4, LPAR2, CXCR6, PTP4A3, BRCA2, CD47, CDK4, EGF, HSPB1, HSPB2, HTR2B, IL6, NME1, PTEN, PVT1, TNF, HSPB3, PERP, PARP1, BRCA1, CD68, CCR7,
COL11A2, EGFR, FGF2, FOXO3, MLANA, GNRH1, HSP90AA1, HTC2, IDH1, IFNG, CXCL8, CXCL10, MC1R, NRAS, PDCD1, PRKCA, PRKCB, RPE65, CCL2, CXCL12, SRSF2, SOX10, SPP1, SST, SSTR2,
TERT, TIMP3, UVRAG, FZD4, TP63, TNFSF10, PROM1, MBD4, CD163, GDF15, EFS, CDC42EP3, SMR3B, CKAP4, LPAR3, RASGRP3, SETD2, LGR6, COASY, PRRT2, MRGPRX3, MRGPRX4, GPR151, RASEF, OXER1,
GPRC6A, MRGPRX1, RTL1, ANXA2R, VN1R17P, GPR166P, ACTB, ADAM10, ALCAM, ALPI, ALPP, ANGPT1, ANGPT2, APC, XIAP, ARF6, ATM, B2M, BAD, BAX, CCND1, BMP7, CAV1, RUNX1, CCK,
CD80, CD44, CDC25B, CDK2, CDK7, CDK9, CDKN1A, CDKN1B, CDKN2B, CCR6, COX8A, CPOX, CTNNB1, DES, DPYSL2, EDNRB, ERBB2, EZH2, F3, FABP3, FANCD2, FKBP4, MTOR, FTH1P3, GFAP,
GLI1, GNA12, GRN, GTF2H4, HIC1, HK2, HLA-A, HLA-G, HSPG2, IAPP, ICAM1, IFNA1, IFNA13, IGF1R, CCN1, IL1A, IL1B, IL1RN, IL2, IDO1, ITGAL, ITGB2, JAG2, KISS1, KTN1,
LEP, MCAM, MDM2, RAB8A, MGMT, CIITA, MLH1, MMP2, MYC, NBN, NF1, NFKB1, NFKB2, NGF, NTRK2, P2RX7, PEBP1, PAK1, PCNA, SERPINF1, ABCB1, PLG, PMS2, POU5F1, PRKDC,
LGMN, RAD51, RARB, REL, RELB, RET, RNF2, RPS19, S100A2, SCN10A, CCL22, SDCBP, SDHD, SKP2, SLC2A1, SNAI2, SMS, SOS1, SPARC, SSTR1, SSTR5, STAT3, ADAM17, TAFAZZIN, ZEB1,
TFPI, THBS2, TP73, TPI1, TRIO, VIM, TRPV1, WARS1, XIST, SEM1, MIA, BRAP, IKBKG, TNFRSF10D, TNFRSF10C, SQSTM1, NAE1, LATS1, ATG12, MAGI1, COX5A, LIPG, ABCG2, ATG5, HDAC9,
HDAC4, GAB2, AKT3, EIF1, CTDSPL, GDF11, WARS2, CIB1, MRPL28, NES, CYSLTR1, USP19, SUB1, PRDX3, RAB31, CD160, PSIP1, PHB2, TBC1D9, DICER1, BRD4, RPL13A, SEC14L2, B3GAT1, TMEM97,
NXT1, RBM15B, RMC1, SPANXA1, FOXP3, ANGPTL4, ADA2, PHF10, ZNF654, FBXW7, LGR4, DDX43, NLRP2, SULF2, BTNL2, MUC13, KIF15, PRX, ANKRD36B, SIL1, SPANXD, SPANXC, BRD9, ZBTB10, DLK2,
RHPN1-AS1, TRPM8, CHAC1, ABTB1, LBH, ARHGAP24, SESN2, MAGT1, DNER, AHNAK2, ADPRHL1, MIR155HG, RHPN1, KCTD12, CANT1, RSS, BTNL9, CNKSR3, HOXA11-AS, CENPS, CASC15, MIRLET7B, MIR134, MIR137, MIR142,
MIR143, MIR144, MIR145, MIR146A, MIR155, MIR17, MIR182, MIR20A, MIR216A, MIR224, MIR27A, MIR34A, MIR34B, XRCC6P5, MIR367, WG, JPX, MIR506, POU5F1P3, POU5F1P4, MIR652, SPANXA2, MIR454, MIR873, FTX,
MICA, CENPS-CORT, PAUPAR, LOC110806263, H3P9, H3P42

Disease: Uveal melanoma
UMLS: C0220633
